COV318
Homo sapiens, Harmonizome dataset DepMap CRISPR Gene Dependency

cell line derived from ovary (Cancer Cell Line Encyclopedia)

Link: https://depmap.org/portal/cell_line/ACH-000256
Set type: cell line
Association: gene-cell line associations by sensitivity of cell line to gene knockdown
Measurement: relative cell proliferation

Genes (477):
ZNF630, CHGB, SLC22A8, CGA, OCSTAMP, EPO, KLHDC7A, OLFM1, TMPRSS6, ZBBX, HLA-DQB2, OVOL2, TXNRD2, COL8A1, GJA10, ZNF287, FMOD, FADS2, DISP2, IGFL1, MFAP5, PTGER1, PLEKHM3, P2RY2, ANKRD13D,
IGFL4, ZNF837, HRG, OR51A4, ZNF627, CIMIP4, FBLN2, FCRLA, DTX4, SLC35F1, DGKA, MEX3C, UGT1A7, CIB4, MCRIP2, RGS20, NOS3, LAPTM4B, FLYWCH1, LRRC32, TRAF3, SOX1, FOXA3, MAPT, RNF157,
PDE8A, SRXN1, CBX7, IMPG1, KCNK4, TACC1, KRT81, TNFRSF18, SYNDIG1, RHBDL2, UGT1A3, SP8, DNAJC16, MICAL3, TMCC3, OR5AN1, ZNF319, KLC1, FERD3L, SAPCD1, NKD2, OR10G4, KCNB1, ISG15, DCC,
CACNA2D1, CHST3, NACC1, NICN1, AICDA, PCK1, SIRAL2, SPSB1, RDH13, RTBDN, SEC14L3, STEAP3, TLE5, EML3, CHFR, IGSF8, FAM234B, ZNF329, PELI3, MCTP1, POPDC1, AGFG2, RSPH4A, CHAT, CNPPD1,
CIB3, ADCK5, PRELID2, TSPAN17, TMEM270, PRLH, ANKRD66, PRSS27, NNMT, ADA, CA6, SLC25A48, LUC7L, MYL2, MECOM, PIP, SLC25A45, PAX8, DYNLT3, CTRC, ARL10, PROSER2, LRRC38, KEL, ACR,
ZNF132, ZNF550, GPR55, LRRIQ4, TRIM34, RFFL, IFIT1B, SMIM8, NAALADL2, CCNE1, CHPF, FAM229B, HTR3A, OR10H5, NEUROG3, FZD3, SHROOM1, TTLL11, HDGF, ELK1, ITGA8, KCNK10, IGSF5, GHDC, DYNC2I2,
CCR1, NUDT1, RAB9B, SLC9A1, YIPF2, CHI3L2, NLRP8, FETUB, HADHA, SLC38A11, IL9R, CSF1R, CRHR2, MALL, SUOX, DNER, GPRIN3, SLC37A1, FGD3, PYY, SLC7A6, TMEM40, DISC1, C1QB, GRP,
PRICKLE3, UPB1, CTRL, PAG1, TPBGL, DECR2, PADI4, ANKRD9, OR1I1, L1TD1, JHY, LY6D, SKOR2, MAGEB1, SUN2, TIMD4, MYRF, CYTH3, SFRP4, LAMA1, MYCBPAP, MTNR1B, PACS2, NEXMIF, NEK6,
KRTAP10-2, LTA, RGS19, HDGFL1, TRMT1L, TXNDC12, TEAD4, GLIS1, IL36R, OR2L13, DNASE2B, FMR1NB, GPR162, GAB4, CD93, DMWD, RIN3, CXCR2, SCUBE2, CIDEA, SPRR3, FCMR, RGL3, ADIPOQ, GPBP1L1,
SLC35F6, CASTOR1, JAZF1, MC4R, POU4F2, JMJD8, TAAR5, POLDIP3, ISX, OR8H3, PODXL2, CD300A, KCTD14, ZSCAN10, GALP, GPR68, HTR1D, ACP3, SLC35G5, SH3GLB2, SLC17A6, SMYD1, ZNF853, UGT1A1, NANOS2,
TCF23, TCF25, ZNF444, OR5A1, IFI27, PRR35, ODAD3, MS4A12, ZNF664, TMEM131, OR5P2, ITGB1, AQP12B, DXO, CASP1, MCFD2, PIF1, XIAP, LCE3C, CX3CL1, DSTN, RNF113B, OOEP, HCN2, TUBB2B,
HYCC1, PWWP2A, ZSCAN22, FOLH1, CRISP2, FTMT, ATXN3, GRIPAP1, RIF1, SAP25, RHOXF2, ENTPD5, OR13F1, GXYLT2, TNFSF11, OXGR1, PDLIM2, UMOD, FMO1, ZNF536, DLGAP3, EFNB1, IQCF6, FOXM1, PRAMEF20,
CHRNA4, CPLX2, TMEM176A, RHOBTB3, API5, USP11, ZNF653, ASTL, OR10K2, H2BC26, SLC2A5, ITGAM, ZNF684, CLCN3, LCE4A, ZNF366, PRSS22, FOXD4L5, STOML2, ARAF, CDKL1, AP1M2, SLC2A10, SERPINA12, MT4,
PLEKHG5, SLC35D3, KRTAP10-1, CCL18, ST6GALNAC5, ZNF674, CHSY3, IQSEC2, IYD, USP35, ZNF84, TAAR8, OR52E6, ARR3, PGLYRP1, SMPD2, SPMIP6, C3AR1, LRP4, OR8J1, CYLD, TEX44, KIF3C, SLC34A3, OR6C1,
ATP8B4, FANCD2OS, PBRM1, FIZ1, RBFOX1, SLC25A39, ZNF497, GLDN, CIBAR2, CEND1, CYP4B1, ZNF20, SLC22A11, MARCHF11, GPT, UBE2G2, TMEM132E, GRAMD2A, RSPH3, IGSF21, LCE1B, MGAT5B, TK2, RELT, EPX,
MTMR7, SYT2, SCGB2B2, ST6GALNAC1, MIIP, GATAD2B, MYO1A, TIGIT, RPS6KB2, CD300LF, HTT, DPY19L2, RNASEL, PCDHGA7, PYGM, CSRP1, SLC25A28, OR9A4, RNF141, CCL20, DZIP1, FOXO3, LCE3A, ASPG, TMEM255B,
C1orf198, CCDC28B, USP18, MYT1L, FFAR1, DGKE, GPR153, ALPP, MEX3A, PDE11A, PVR, UBXN4, STRN4, OR2A2, IGF2BP3, NXPE1, SLC1A6, AGT, ABI3BP, FAM3D, DNAJC25, APRT, KRTAP26-1, PRELP, ZP4,
ABHD4, C1orf122, SOX17, MRGPRE, TPSG1, ADARB2, PPP1R1B, AJAP1, PLA2G15, FGFR4, SH3TC2, CCDC93, DENND6B, CD6, CALCOCO1, KRT24, TM4SF1, NEU2, KCNIP3, C6orf47, ENPP7, COL6A1, BLOC1S4, MLIP, ZNF831,
LXN, LMF1, HSPA2, GSDMA, OR51A7, ZNF251, SH3GL2, ESRRA, EML2, TRPV3, LCP2, DHDH, CYP8B1, ASH2L, CCDC142, CYTH4, MCF2L, SH3D19, SYDE1, KRT34, TBC1D22B, RIMBP2, SLC4A8, RARRES2, SH2D1A,
HK2, GIMAP2
